Organism: Gallus gallus
Source: Gene Ontology annotations
Aspect: cellular component
Evidence codes: IEA electronic annotation

Genes annotated directly (3):
- TNN: part of, IEA
- TNC: part of, IEA
- TNR: part of, IEA

GO term: tenascin complex
A homotrimeric or homohexameric extracellular matrix complex involved in cell adhesion and cell migration. In mammals, four complexes exist: Tenascin-C, Tenascin-N (also known as Tenascin-W), Tenascin-X and Tenascin-R.
Identifier: GO:0090733
Parent terms: is a protein complex involved in cell-matrix adhesion; is a extracellular protein-containing complex; part of non-collagenous component of interstitial matrix
